Organism: Schizosaccharomyces pombe
Source: Gene Ontology annotations
Aspect: molecular function
Evidence codes: IEA electronic annotation

Genes annotated directly (1):
- mae2 (malate dehydrogenase Mae2): enables, IEA

GO term: oxaloacetate decarboxylase activity
Catalysis of the reaction: H+ + oxaloacetate = CO2 + pyruvate.
Identifier: GO:0008948
Synonyms: oxalacetic acid decarboxylase activity; oxaloacetate carboxy-lyase (pyruvate-forming)
Parent terms: is a carboxy-lyase activity
